Organism: Mus musculus
Source: Gene Ontology annotations
Aspect: molecular function
Evidence codes: IDA direct assay; IEA electronic annotation; IPI physical interaction; ISO sequence orthology; ISS sequence or structural similarity

Genes annotated directly (18):
- Arr3 (arrestin 3, retinal): enables, IDA PMID:12486395
- Bag1 (BCL2-associated athanogene 1): enables, IPI with Jun (has input Jun) PMID:20516211
- Bbs1 (Bardet-Biedl syndrome 1): enables, IPI with Disc1 (has input Disc1) PMID:21471969
- Cbx4 (chromobox 4): enables, IPI with Bmi1 (occurs in embryo; has input Bmi1) PMID:9367786
- Crmp1 (collapsin response mediator protein 1): enables, IPI with UniProtKB:Q9DDZ6 PMID:10956643
- Dpys (dihydropyrimidinase): enables, IPI with UniProtKB:Q9DDZ6 PMID:10956643
- Dpysl3 (dihydropyrimidinase-like 3): enables, IPI with UniProtKB:Q9DDZ6 PMID:10956643
- Dpysl4 (dihydropyrimidinase-like 4): enables, IPI with UniProtKB:Q9DDZ6 PMID:10956643
- Fkbp4 (FK506 binding protein 4): enables, IDA PMID:8341706
- Gprin1 (G protein-regulated inducer of neurite outgrowth 1): enables, IDA PMID:10480904
- Igf2r (insulin-like growth factor 2 receptor): enables, ISS; IEA; ISO
- Pafah1b1 (platelet-activating factor acetylhydrolase, isoform 1b, subunit 1): enables, IPI with Dab1 (has input Dab1) PMID:14578885
- Pin1 (peptidyl-prolyl cis/trans isomerase, NIMA-interacting 1): enables, IPI with Mapt (occurs in brain; has input ATP) PMID:23362255; IEA
- Rraga (Ras-related GTP binding A): enables, ISS; IEA; ISO
- Sag (S-antigen, retina and pineal gland (arrestin)): enables, IDA PMID:12486395
- Sfn (stratifin): enables, IPI with Egr2 PMID:17938205
- Thrap3 (thyroid hormone receptor associated protein 3): enables, ISS; IEA; ISO
- Ubash3b (ubiquitin associated and SH3 domain containing, B): enables, IDA (occurs in platelet) PMID:27609517

Genes annotated directly: enables, ISO (20):
- Snca (synuclein, alpha)
- Cav2 (caveolin 2)
- Lyn (Lyn proto-oncogene, Src family tyrosine kinase)
- Plcg1 (phospholipase C, gamma 1)
- Nos1 (nitric oxide synthase 1, neuronal)
- Prkcsh (protein kinase C substrate 80K-H)
- Cacnb1 (calcium channel, voltage-dependent, beta 1 subunit)
- Arrb1 (arrestin, beta 1)
- Pde3b (phosphodiesterase 3B, cGMP-inhibited)
- Shc1 (src homology 2 domain-containing transforming protein C1)
- Grb2 (growth factor receptor bound protein 2)
- Pik3r1 (phosphoinositide-3-kinase regulatory subunit 1)
- Cacnb2 (calcium channel, voltage-dependent, beta 2 subunit)
- Cd44 (CD44 antigen)
- Grb14 (growth factor receptor bound protein 14)
- Ms4a2 (membrane-spanning 4-domains, subfamily A, member 2)
- Csnk1a1 (casein kinase 1, alpha 1)
- Epb41 (erythrocyte membrane protein band 4.1)
- Pitx2 (paired-like homeodomain transcription factor 2)
- Mid2 (midline 2)

Genes annotated directly: enables, IEA; ISO (18):
Aptx Lrp11 Men1 Mid1 Mtor Phf6 Pih1d1 Pkd2 Plat Rb1 Src Tbk1 Tbl2 Tox3 Trpv1 Uri1 Ywhab Ywhae

Further genes annotated to more specific terms (56):
Ldlrap1 Shb Sh2d3c She Pik3r3 Rasa1 Syk Nck2 Ptpn11 Shc3 Hck Abl2 Scaf8 Lck Ptpn6 Yes1 Cbl Zap70 Vav1 Samsn1 Vav2 Socs3 Ptpn5 Bcar3 Sh2d1b1
Scaf4 Pfn1 Sh3bp2 Rtf1 Grb10 Grap2 Plcg2 Crkl Fgr Stap1 Nedd4 Crk Shd Btrc Pcif1 Sla Irs1 Fbxw7 Cblc Grap Ywhaz Mapk3 Cblb Leo1 Pik3r2
Ptpn3 Abl1 Acp2 Mapk1 Pin1rt1 Sirpa

GO term: phosphoprotein binding
Binding to a phosphorylated protein.
Identifier: GO:0051219
Synonyms: phosphorylated protein binding
Parent terms: is a protein binding
Child terms with annotated genes: protein phosphorylated amino acid binding (64)
